GO term: intracellular phosphate ion homeostasis
Species: Xenopus tropicalis
Database: Gene Ontology annotations
Description: A homeostatic process involved in the maintenance of a steady state level of phosphate ions within a cell.
Identifier: GO:0030643
Synonyms: cellular phosphate ion homeostasis; intracellular Pi homeostasis
Parent terms: is a phosphate ion homeostasis; is a intracellular chemical homeostasis
Aspect: biological process
Evidence codes: IBA biological aspect of ancestor; ISS sequence or structural similarity

Genes annotated directly (3):
- xpr1 (xenotropic and polytropic retrovirus receptor 1): acts upstream of or within, ISS
- slc34a2 (solute carrier family 34 member 2): involved in, IBA
- slc34a3 (solute carrier family 34 (type II sodium/phosphate cotransporter), member 3): involved in, IBA
